altered ephrin - ephrin receptor bidirectional signaling pathway
Rattus norvegicus, Rat Genome Database Pathway Ontology annotations

An Eph/ephrin bidirectional axis that deviates from what its normal course should be. Aberrant Eph/ephrins axis has been implicated in a number of human cancers.

Identifier: PW:0000323
Parent terms: is a ephrin - ephrin receptor bidirectional signaling axis; is a altered cell-cell signaling pathway
Evidence codes: ISS sequence or structural similarity

Genes annotated directly (7):
- Efna1 (ephrin A1): ISS PMID:15561600
- Efna2 (ephrin A2): ISS PMID:15561600
- Efna3 (ephrin A3): ISS PMID:15561600
- Efnb1 (ephrin B1): ISS PMID:15561600
- Efnb3 (ephrin B3): ISS PMID:15561600
- Epha3 (Eph receptor A3): ISS PMID:15561600
- Epha7 (Eph receptor A7): ISS PMID:15561600
